Huntington's disease
Homo sapiens, Alliance of Genome Resources disease annotations

A neurodegenerative disease that has material basis in autosomal dominant inheritance and is characterized by unwanted choreatic movements, behavioral and psychiatric disturbances and dementia and has material basis in expansion of CAG triplet repeats (glutamine) resulting in neuron degeneration affecting muscle coordination, cognitive abilities.

Identifier: DOID:12858
Synonyms: HD; Huntington's chorea; Huntington chorea; Huntington Chronic Progressive Hereditary Chorea; Huntington disease; juvenile Huntington disease
Parent terms: is a choreatic disease; is a dementia; is a cognitive disorder; is a basal ganglia disease; is a Nervous System Heredodegenerative Disorders
Child terms with annotated genes: Huntington's disease-like 1 (1)
Evidence codes: IAGP association of genotype and phenotype; IDA direct assay; IEA electronic annotation; IEP expression pattern; IMP mutant phenotype

Associated genes (132):
- ABAT (4-aminobutyrate aminotransferase): implicated, IDA PMID:6237280 | implicated via orthology, IEA based on Abat (Rno)
- ACHE (acetylcholinesterase (Yt blood group)): marker, IEP PMID:2953866
- AGTR1 (angiotensin II receptor type 1): marker, IEP PMID:8666063
- APOA4 (apolipoprotein A4): marker, IEP PMID:21297956
- ATF1 (activating transcription factor 1): implicated via orthology, IEA based on CrebB (Dme)
- ATF2 (activating transcription factor 2): marker, IEP PMID:15878807
- BAX (BCL2 associated X, apoptosis regulator): marker via orthology, IEA based on Bax (Rno)
- BCHE (butyrylcholinesterase): marker, IEP PMID:2953866
- BCL2 (BCL2 apoptosis regulator): marker via orthology, IEA based on Bcl2 (Rno)
- BDNF (brain derived neurotrophic factor): implicated, IMP PMID:17885687 | marker, IEP PMID:18093249
- CAPN1 (calpain 1): implicated via orthology, IEA based on CalpA (Dme)
- CAPN11 (calpain 11): implicated via orthology, IEA based on CalpA (Dme)
- CAPN12 (calpain 12): implicated via orthology, IEA based on CalpA (Dme)
- CAPN2 (calpain 2): implicated via orthology, IEA based on CalpA (Dme)
- CAPN3 (calpain 3): implicated via orthology, IEA based on CalpA (Dme)
- CAPN8 (calpain 8): implicated via orthology, IEA based on CalpA (Dme)
- CAPN9 (calpain 9): implicated via orthology, IEA based on CalpA (Dme)
- CASP3 (caspase 3): marker, IEP PMID:15668790
- CASP8 (caspase 8): marker, IEP PMID:10197541
- CASP9 (caspase 9): marker, IEP PMID:12095160
- CAT (catalase): marker via orthology, IEA based on Cat (Rno)
- CNR2 (cannabinoid receptor 2): implicated via orthology, IEA based on Cnr2 (Rno)
- CNTF (ciliary neurotrophic factor): implicated via orthology, IEA based on Cntf (Rno) | implicated, IMP PMID:9121555
- CREB1 (cAMP responsive element binding protein 1): marker via orthology, IEA based on Creb1 (Rno) | implicated via orthology, IEA based on CrebB (Dme)
- CREBBP (CREB binding lysine acetyltransferase): marker, IEP PMID:11264541
- CREM (cAMP responsive element modulator): implicated via orthology, IEA based on CrebB (Dme)
- CTSH (cathepsin H): marker, IEP PMID:7561949
- CYCS (cytochrome c, somatic): marker, IEP PMID:12095160
- DGCR5 (DiGeorge syndrome critical region gene 5): marker, IEP PMID:22202438
- DNAJB1 (DnaJ heat shock protein family (Hsp40) member B1): implicated via orthology, IEA based on DnaJ-1 (Dme)
- DNAJB12 (DnaJ heat shock protein family (Hsp40) member B12): implicated via orthology, IEA based on HLJ1 (Sce)
- DNAJB14 (DnaJ heat shock protein family (Hsp40) member B14): implicated via orthology, IEA based on HLJ1 (Sce)
- DNAJB4 (DnaJ heat shock protein family (Hsp40) member B4): implicated via orthology, IEA based on DnaJ-1 (Dme)
- DNAJB5 (DnaJ heat shock protein family (Hsp40) member B5): implicated via orthology, IEA based on DnaJ-1 (Dme)
- DRD1 (dopamine receptor D1): marker via orthology, IEA based on Drd1 (Rno)
- DUSP1 (dual specificity phosphatase 1): implicated via orthology, IEA based on Dusp1 (Rno)
- E2F1 (E2F transcription factor 1): marker, IEP PMID:18768156 | marker via orthology, IEA based on E2f1 (Rno)
- EIF2AK2 (eukaryotic translation initiation factor 2 alpha kinase 2): implicated, IDA PMID:11468270; IDA PMID:15567511
- ELK1 (ETS transcription factor ELK1): marker, IEP PMID:20126313
- F2 (coagulation factor II, thrombin): marker, IEP PMID:21297956
- FAS (Fas cell surface death receptor): marker, IEP PMID:11054182
- FASLG (Fas ligand): marker, IEP PMID:11054182
- FKBP11 (FKBP prolyl isomerase 11): implicated via orthology, IEA based on FPR2 (Sce)
- FKBP2 (FKBP prolyl isomerase 2): implicated via orthology, IEA based on FPR2 (Sce)
- FOXP1 (forkhead box P1): marker, IEP PMID:16405510
- GIT1 (GIT ArfGAP 1): marker, IEP PMID:15383276
- GJA1 (gap junction protein alpha 1): marker, IEP PMID:10873295
- GLUL (glutamate-ammonia ligase): implicated, IDA PMID:6237280; IDA PMID:3159462
- GPX1 (glutathione peroxidase 1): marker, IEP PMID:18588971
- GPX6 (glutathione peroxidase 6): marker, IEP PMID:18588971
- GRIK2 (glutamate ionotropic receptor kainate type subunit 2): implicated, IAGP PMID:10522893
- GRIN2A (glutamate ionotropic receptor NMDA type subunit 2A): implicated, IAGP PMID:15742215; IAGP PMID:17569088
- GRIN2B (glutamate ionotropic receptor NMDA type subunit 2B): implicated, IAGP PMID:15742215; IAGP PMID:17569088
- GSR (glutathione-disulfide reductase): marker via orthology, IEA based on Gsr (Rno)
- GSS (glutathione synthetase): implicated via orthology, IEA based on GSH2 (Sce)
- HAAO (3-hydroxyanthranilate 3,4-dioxygenase): implicated via orthology, IEA based on Haao (Rno)
- HAP1 (huntingtin associated protein 1): implicated, IAGP PMID:20512606; IAGP PMID:18192679 | implicated via orthology, IEA based on Hap1 (Mmu)
- HNMT (histamine N-methyltransferase): marker, IEP PMID:21106039
- HPCA (hippocalcin): marker, IEP PMID:19686238
- HSF1 (heat shock transcription factor 1): implicated, IMP PMID:16051598
- HSPA2 (heat shock protein family A (Hsp70) member 2): implicated via orthology, IEA based on Hsc70-4 (Dme)
- HSPA4 (heat shock protein family A (Hsp70) member 4): implicated via orthology, IEA based on Hsp110 (Dme)
- HSPA4L (heat shock protein family A (Hsp70) member 4 like): implicated via orthology, IEA based on Hsp110 (Dme)
- HSPA8 (heat shock protein family A (Hsp70) member 8): implicated via orthology, IEA based on Hsc70-4 (Dme)
- HSPH1 (heat shock protein family H (Hsp110) member 1): implicated via orthology, IEA based on Hsp110 (Dme)
- HTT (huntingtin): implicated via orthology, IEA based on Htt (Mmu), Htt (Rno), htt (Dme), htt (Dre) | marker, IEP PMID:25062733 | implicated, IAGP PMID:8242074
- IGF1 (insulin like growth factor 1): implicated, IDA PMID:15371744
- IL6 (interleukin 6): implicated, IMP PMID:11860469
- IL6R (interleukin 6 receptor): implicated, IMP PMID:11860469
- ITPR1 (inositol 1,4,5-trisphosphate receptor type 1): marker via orthology, IEA based on Itpr1 (Rno)
- KDM5C (lysine demethylase 5C): marker, IEP PMID:23872847
- LCP1 (lymphocyte cytosolic protein 1): implicated via orthology, IEA based on SAC6 (Sce)
- LEP (leptin): marker via orthology, IEA based on Lep (Rno)
- LINC00342 (long independently transcribed non-coding RNA 342): marker, IEP PMID:22202438
- MAP2 (microtubule associated protein 2): marker, IEP PMID:20092829
- MAP3K5 (mitogen-activated protein kinase kinase kinase 5): implicated, IAGP PMID:18327563
- MBP (myelin basic protein): marker via orthology, IEA based on Mbp (Rno)
- MEG3 (maternally expressed 3): marker, IEP PMID:22202438
- MFN1 (mitofusin 1): implicated via orthology, IEA based on Marf (Dme)
- MFN2 (mitofusin 2): implicated via orthology, IEA based on Marf (Dme)
- MMP9 (matrix metallopeptidase 9): marker via orthology, IEA based on Mmp9 (Rno)
- MT-CO2 (mitochondrially encoded cytochrome c oxidase II): marker, IEP PMID:20660112
- MT-ND3 (mitochondrially encoded NADH dehydrogenase 3): implicated via orthology, IEA based on Mt-nd3 (Rno)
- MTNR1A (melatonin receptor 1A): marker, IEP PMID:21994366
- NCOR1 (nuclear receptor corepressor 1): marker, IEP PMID:10441327
- NEAT1 (nuclear paraspeckle assembly transcript 1): marker, IEP PMID:22202438
- NFE2L2 (NFE2 like bZIP transcription factor 2): marker via orthology, IEA based on Nfe2l2 (Rno)
- NGFR (nerve growth factor receptor): marker, IEP PMID:18093249
- NOG (noggin): implicated, IMP PMID:17885687
- NPY (neuropeptide Y): marker via orthology, IEA based on Npy (Rno) | implicated, IAGP PMID:24121255
- NPY2R (neuropeptide Y receptor Y2): implicated, IAGP PMID:24121255
- NRF1 (nuclear respiratory factor 1): implicated, IAGP PMID:21595933
- OPTN (optineurin): marker, IEP PMID:22318854
- PACSIN1 (protein kinase C and casein kinase substrate in neurons 1): implicated via orthology, IEA based on sdpn-1 (Cel)
- PACSIN2 (protein kinase C and casein kinase substrate in neurons 2): implicated via orthology, IEA based on sdpn-1 (Cel)
- PACSIN3 (protein kinase C and casein kinase substrate in neurons 3): implicated via orthology, IEA based on sdpn-1 (Cel)
- PARP1 (poly(ADP-ribose) polymerase 1): marker, IEP PMID:15668790
- PCP4 (Purkinje cell protein 4): marker, IEP PMID:9697113
- PDE9A (phosphodiesterase 9A): implicated via orthology, IEA based on Pde9a (Rno)
- PLS1 (plastin 1): implicated via orthology, IEA based on SAC6 (Sce)
- PLS3 (plastin 3): implicated via orthology, IEA based on SAC6 (Sce)
- PPARD (peroxisome proliferator activated receptor delta): implicated via orthology, IEA based on Ppard (Mmu)
- PPARGC1A (PPARG coactivator 1 alpha): implicated, IAGP PMID:22589246; IAGP PMID:21211002; IAGP PMID:21595933; 2 more | marker, IEP PMID:21757867; IEP PMID:17018277 | implicated via orthology, IEA based on Ppargc1a (Rno)
- PPP1R1B (protein phosphatase 1 regulatory inhibitor subunit 1B): marker via orthology, IEA based on Ppp1r1b (Rno)
- PPP1R9A (protein phosphatase 1 regulatory subunit 9A): marker, IEP PMID:20089533
- PRKAA1 (protein kinase AMP-activated catalytic subunit alpha 1): implicated, IDA PMID:21768291
- PRKN (parkin RBR E3 ubiquitin protein ligase): implicated via orthology, IEA based on park (Dme)
- PSMB9 (proteasome 20S subunit beta 9): marker, IEP PMID:14684867
- PTGS2 (prostaglandin-endoperoxide synthase 2): implicated via orthology, IEA based on Ptgs2 (Rno)
- QPRT (quinolinate phosphoribosyltransferase): implicated via orthology, IEA based on Qprt (Rno)
- RRS1 (regulator of ribosome synthesis 1): implicated via orthology, IEA based on RRS1 (Sce)
- SETDB1 (SET domain bifurcated histone lysine methyltransferase 1): marker, IEP PMID:17142323
- SIN3A (SIN3 transcription regulator family member A): marker, IEP PMID:10441327
- SIRT1 (sirtuin 1): implicated, IAGP PMID:9949199 | marker, IEP PMID:18538940
- SLC18A3 (solute carrier family 18 member A3): marker, IEP PMID:16987871
- SLC1A2 (solute carrier family 1 member 2): marker, IEP PMID:9100675
- SRSF6 (serine and arginine rich splicing factor 6): marker, IEP PMID:25038828
- SYNE3 (spectrin repeat containing nuclear envelope family member 3): marker, IEP PMID:22202438
- TBP (TATA-box binding protein): marker, IEP PMID:12531510
- TFAM (transcription factor A, mitochondrial): implicated, IAGP PMID:21595933
- TIMP2 (TIMP metallopeptidase inhibitor 2): marker, IEP PMID:12614934
- TRIP10 (thyroid hormone receptor interactor 10): marker, IEP PMID:12604778
- TUG1 (taurine up-regulated 1): marker, IEP PMID:22202438
- UCP2 (uncoupling protein 2): marker, IEP PMID:23029535
- VDAC1 (voltage dependent anion channel 1): implicated via orthology, IEA based on porin (Dme)
- VDAC2 (voltage dependent anion channel 2): implicated via orthology, IEA based on porin (Dme)
- VDAC3 (voltage dependent anion channel 3): implicated via orthology, IEA based on porin (Dme)
- WIPI1 (WD repeat domain, phosphoinositide interacting 1): implicated via orthology, IEA based on atg-18 (Cel)
- WIPI2 (WD repeat domain, phosphoinositide interacting 2): implicated via orthology, IEA based on atg-18 (Cel)
- YBX2 (Y-box binding protein 2): implicated via orthology, IEA based on cey-2 (Cel), cey-3 (Cel)
- ZDHHC13 (zDHHC palmitoyltransferase 13): implicated via orthology, IEA based on Zdhhc13 (Mmu)
- ZDHHC17 (zDHHC palmitoyltransferase 17): implicated via orthology, IEA based on Zdhhc17 (Mmu)

Shown not to apply (3):
- HAP1 : not implicated, IAGP PMID:22698993; IAGP PMID:18192679; IAGP PMID:26000918
- NPY : not implicated, IAGP PMID:24121255
- PPARGC1A : not implicated, IAGP PMID:19133136

Further genes annotated to more specific terms (1):
- PRNP (prion protein (Kanno blood group))
